Gene set: neuropeptides
Species: Homo sapiens
Database: Harmonizome dataset GeneRIF Biological Term Annotations
Set type: biological term
Association: gene-biological term associations from literature-supported statements describing functions of genes
Measurement: association by literature curation

Genes (29):
AGRP APP ARRB2 AVP CPA6 CPE CRH CRHR1 CTSV ECE1 HCRT KISS1 LEP LNPEP NFKB1 NPSR1 NPY NTS OXT PCSK1 PCSK2 PDYN PENK PMCH POMC
RHOA SCG3 TRPV1 UCHL1
